Gene set: PMC3867438-pone.0083021.s010.xlsx-Sheet1-LXXLAP-containing Genes Broken Down By DAVID Functional Category
Species: Homo sapiens
Database: Enrichr library Rummagene signatures
Study: PMC3867438
Set type: gene sets mined from supplementary tables of open-access papers
Resource: https://rummagene.com/

Labelled down (54):
ANK3 ARHGAP31 CADM3 CD93 CDK5RAP2 CEP164 CEP192 CLIC5 COL18A1 COL7A1 DNAH14 DPEP1 DSG3 DSG4 EFS ENAH ESAM FAT2 FGD1 FGD3 FGD4 GAS2L1 GNAS GP1BB ICAM5
KLHL5 LAMC3 LRFN3 LRRC26 MAD2L1BP MAST2 NAV1 NCDN NID1 NINL NOS1 NUP62 PARVG PCDH1 PGAP6 PROM2 RASSF1 SELE SEPTIN4 SPEF1 SYNE1 TACC2 TGFBI THBS3 TNC
TNS4 TRIOBP TROAP VWF
